# protein-DNA complex assembly

Organism: Saccharomyces cerevisiae S288C
Source: Gene Ontology annotations
Aspect: biological process
Evidence codes: IMP mutant phenotype

The aggregation, arrangement and bonding together of proteins and DNA molecules to form a protein-DNA complex.

Genes annotated directly (2):
- NHP6A (high-mobility group nucleosome-binding protein): involved in, IMP PMID:10228169
- SKI8 (SKI complex subunit WD repeat protein SKI8): involved in, IMP PMID:14992724

Further genes annotated to more specific terms (122):
- ADK1 (adenylate kinase ADK1)
- ASF1 (nucleosome assembly factor ASF1)
- BDP1 (transcription factor TFIIIB subunit BDP1)
- BMH2 (14-3-3 family protein BMH2)
- BRF1 (transcription factor TFIIIB subunit BRF1)
- BUR6 (negative cofactor 2 transcription regulator complex subunit BUR6)
- CAC2 (Cac2p)
- CDC45 (DNA replication initiation factor CDC45)
- CDC6 (AAA family ATPase CDC6)
- CDC7 (serine/threonine protein kinase CDC7)
- CSE2 (Cse2p)
- CSM2 (Csm2p)
- CTF4 (chromatin-binding protein CTF4)
- CTI6 (Cti6p)
- DAL81 (Dal81p)
- DEP1 (Rpd3L histone deacetylase complex subunit DEP1)
- DMC1 (recombinase DMC1)
- DOT1 (histone methyltransferase DOT1)
- EAF3 (Eaf3p)
- FPR3 (peptidylprolyl isomerase FPR3)
- FPR4 (peptidylprolyl isomerase FPR4)
- GAL11 (Gal11p)
- GSP1 (Ran GTPase GSP1)
- HHF1 (histone H4)
- HHF2 (histone H4)
- HHO1 (histone H1)
- HIF1 (Hif1p)
- HIR1 (Hir1p)
- HIR2 (Hir2p)
- HIR3 (Hir3p)
- HOT1 (Hot1p)
- HPC2 (Hpc2p)
- HRT1 (SCF ubiquitin ligase complex subunit HRT1)
- IPI1 (Ipi1p)
- IPI3 (chromatin-binding/pre-rRNA-processing protein IPI3)
- KAP114 (karyopherin KAP114)
- MCM2 (MCM DNA helicase complex subunit MCM2)
- MCM3 (MCM DNA helicase complex subunit MCM3)
- MCM4 (MCM DNA helicase complex subunit MCM4)
- MCM5 (MCM DNA helicase complex subunit MCM5)
- MCM6 (MCM DNA helicase complex subunit MCM6)
- MCM7 (DNA replication licensing factor MCM7)
- MED1 (Med1p)
- MED11 (Med11p)
- MED2 (Med2p)
- MED4 (Med4p)
- MED6 (mediator complex subunit MED6)
- MED7 (mediator complex subunit MED7)
- MED8 (RNA polymerase II mediator complex subunit MED8)
- MEI5 (Mei5p)
- MMS1 (Mms1p)
- MMS22 (Mms22p)
- NAP1 (histone chaperone NAP1)
- NCB2 (negative cofactor 2 transcription regulator complex subunit NCB2)
- NHP6B (high-mobility group nucleosome-binding protein)
- NOC3 (Noc3p)
- NUT1 (Nut1p)
- NUT2 (mediator complex subunit NUT2)
- ORC1 (origin recognition complex subunit 1)
- ORC2 (origin recognition complex subunit 2)
- ORC3 (origin recognition complex subunit 3)
- ORC4 (origin recognition complex subunit 4)
- ORC5 (origin recognition complex subunit 5)
- ORC6 (origin recognition complex subunit 6)
- PGD1 (Pgd1p)
- PHO23 (Pho23p)
- PSY3 (Psy3p)
- RAD51 (recombinase RAD51)
- RAD52 (recombinase RAD52)
- RAD55 (putative DNA-dependent ATPase RAD55)
- RAD57 (putative DNA-dependent ATPase RAD57)
- RCO1 (Rco1p)
- RFA1 (replication factor A subunit protein RFA1)
- RGR1 (Rgr1p)
- RIX1 (Rix1p)
- RLF2 (Rlf2p)
- ROX3 (Rox3p)
- RPA49 (DNA-directed RNA polymerase I subunit RPA49)
- RPD3 (histone deacetylase RPD3)
- RRN11 (Rrn11p)
- RRN7 (Rrn7p)
- RTT101 (cullin RTT101)
- RTT107 (Rtt107p)
- RXT2 (Rxt2p)
- RXT3 (Rxt3p)
- SAE3 (Sae3p)
- SAP30 (Sap30p)
- SDS3 (Sds3p)
- SHU1 (Shu1p)
- SHU2 (Shu2p)
- SIN3 (transcriptional regulator SIN3)
- SIN4 (Sin4p)
- SLD2 (Sld2p)
- SOH1 (mediator complex subunit SOH1)
- SPN1 (transcription factor SPN1)
- SPT15 (TATA-binding protein)
- SPT16 (chromatin-remodeling protein SPT16)
- SPT6 (chromatin-remodeling histone chaperone SPT6)
- SRB2 (Srb2p)
- SRB4 (Srb4p)
- SRB5 (Srb5p)
- SRB6 (Srb6p)
- SRB7 (Srb7p)
- SUA7 (transcription factor SUA7)
- SUB1 (chromatin-binding transcription coactivator SUB1)
- TAF1 (histone acetyltransferase)
- TAF10 (Taf10p)
- TAF11 (TATA-binding protein-associated factor TAF11)
- TAF12 (Taf12p)
- TAF13 (Taf13p)
- TAF14 (TATA-binding protein-associated factor TAF14)
- TAF6 (TATA-binding protein-associated factor TAF6)
- TAF7 (TATA-binding protein-associated factor TAF7)
- TAF9 (chromatin modification protein)
- TAH11 (Tah11p)
- TFB5 (TFIIH complex subunit TFB5)
- TFG1 (transcription factor IIF subunit TFG1)
- TFG2 (transcription factor IIF subunit TFG2)
- TOA1 (transcription initiation factor IIA large subunit)
- TOA2 (transcription initiation factor IIA subunit gamma)
- UME1 (Ume1p)
- VPS75 (Vps75p)

Identifier: GO:0065004
Synonyms: DNA-protein complex assembly
Parent terms: is a protein-containing complex assembly; is a protein-DNA complex organization
Child terms with annotated genes: DNA recombinase assembly (12); nucleotide-excision repair, preincision complex assembly (1); nucleosome assembly (39); pre-replicative complex assembly (20); transcription preinitiation complex assembly (48); DNA replication preinitiation complex assembly (3); MCM complex loading (1)
